# MAM domain

Organism: Homo sapiens
Source: Harmonizome dataset InterPro Predicted Protein Domain Annotations
Set type: protein domain
Association: protein-protein domain associations by sequence similarity to domain signatures
Measurement: association by computational motif search

Genes (17):
NRP1, PTPRU, MEP1A, TMPRSS15, MAMDC4, PTPRT, MEP1B, ALK, PTPRK, MDGA1, EGFL6, PTPRM, NRP2, NPNT, MDGA2, ZAN, MAMDC2

Link: https://www.ebi.ac.uk/interpro/entry/IPR000998
